Organism: Homo sapiens
Source: MSigDB 2026.2.Hs, GO biological process

Members (139):
TRPV4, CREB3, FPR2, AIRE, CD9, AKIRIN1, GREM1, C5, IL34, OXSR1, PLCB1, CD200R1, SLAMF8, AGER, PDGFD, CXCL12, STAP1, WNK1, CD69, TNFSF18, CX3CR1, MSTN, CCR2, CCL7, CCL1,
MSN, TGFB1, CCR7, AKT1, CD47, TMEM102, RIPK3, LRCH1, CCL2, RIPOR2, EMILIN1, ITGB3, SERPINE1, CCL20, LGALS9C, DUSP1, C1QBP, WNT5A, SLIT2, CALR, CD200, CSF1, SPN, APOD, ITGA4,
IL12A, AIF1, S100A7, LGMN, DSG4, JAM3, MIR24-1, DOCK8, ADAM17, TNF, LGALS9, MAPK1, ANO6, MIR128-1, CXCL17, STK10, DEFB124, TREM2, SLC8B1, P2RY12, PLA2G7, C5AR1, DEFB131A, GCSAML, CX3CL1,
PTK2B, CCL21, ABL2, XCL1, BMP5, LGALS3, CCL5, CCR6, PYCARD, GPR15LG, CSF1R, MOSPD2, SPI1, MIR146A, P4HB, NBL1, FADD, IL27RA, RARRES2, CCN3, CCL3, APP, LYN, RTN4, MICOS10-NBL1,
PTK2, CD81, KLRC4-KLRK1, STK39, MMP14, CXCL10, P2RX4, NEDD9, ADTRP, C3AR1, ASCL2, MAPK3, ADAM10, CXCL13, MDK, CMKLR1, CCL4, MIF, MADCAM1, DDT, TNFRSF14, SPNS2, JAM2, THBS1, HMGB1,
GCSAM, WASL, S100A14, ADAM8, MTUS1, LGALS9B, MIA3, CCR1, GAS6, KLRK1, ABL1, RHOA, NINJ1, PADI2

Set: GOBP_REGULATION_OF_MONONUCLEAR_CELL_MIGRATION
regulation of mononuclear cell migration
Exact source: GO:0071675
